Organism: Mus musculus
Source: miEAA, GO Annotations indirect mature

microRNAs (7):
- mmu-miR-125b-5p
- mmu-miR-136-5p
- mmu-miR-149-5p
- mmu-miR-15a-5p
- mmu-miR-24-3p
- mmu-miR-3065-5p
- mmu-miR-324-3p

microRNA set: drinking behavior (GO:0042756)
